abnormal auditory brainstem response waveform shape
Mus musculus, Mouse Genome Informatics, Mammalian Phenotype annotations of single-gene genotypes

any anomaly in the characteristic pattern of electrical activity recording of a series of vertex positive waves generated by neurons in the ascending auditory system, that can be recorded from scalp electrograms by using computer-averaged responses to short tone bursts

Identifier: MP:0011966
Parent terms: is a abnormal auditory brainstem response

Genes whose perturbation gives this phenotype (45):
- Abhd12 (abhydrolase domain containing 12): Abhd12<tm1Crv>/Abhd12<tm1Crv> PMID:23297193
- Aqp4 (aquaporin 4): Aqp4<tm1Ask>/Aqp4<tm1Ask> PMID:11406631
- Aspa (aspartoacylase): Aspa<deaf14>/Aspa<deaf14> PMID:24682784
- Atp2b2 (ATPase, Ca++ transporting, plasma membrane 2): Atp2b2<dfw>/Atp2b2<+> PMID:11124466
- Cabp2 (calcium binding protein 2): Cabp2<tm1b(KOMP)Mbp>/Cabp2<tm1b(KOMP)Mbp> PMID:28183797
- Casp3 (caspase 3): Casp3<tm1Flv>/Casp3<tm1Flv> PMID:11251216
- Cldn11 (claudin 11): Cldn11<tm1Ral>/Cldn11<tm1Ral> PMID:15306639
- Clrn1 (clarin 1): Clrn1<tm1.1Kuna>/Clrn1<tm1.1Kuna> PMID:19414487
- Col11a1 (collagen, type XI, alpha 1): Col11a1<cho>/Col11a1<cho> PMID:1952599
- Cplx1 (complexin 1): Cplx1<tm2Bros>/Cplx1<tm2Bros> PMID:19553439
- Csf1 (colony stimulating factor 1 (macrophage)): Csf1<op>/Csf1<op> PMID:8787741
- Dmd (dystrophin, muscular dystrophy): Dmd<mdx>/Dmd<mdx> PMID:12148865
- Dnm1 (dynamin 1): Dnm1<Ftfl>/Dnm1<Ftfl> PMID:20700442
- Esrrg (estrogen-related receptor gamma): Esrrg<tm1Sjda>/Esrrg<tm1Sjda> PMID:23540940
- Fbxo2 (F-box protein 2): Fbxo2<tm1Hlp>/Fbxo2<tm1Hlp> PMID:17494702
- Gabra5 (gamma-aminobutyric acid type A receptor subunit alpha 5): Gabra5<tm1Twr>/Gabra5<tm1Twr> PMID:17021187
- Gabrb2 (gamma-aminobutyric acid type A receptor subunit beta 2): Gabrb2<tm1.1Twr>/Gabrb2<tm1.1Twr> PMID:17021187
- Gabrb3 (GABRB3, gamma-aminobutyric acid type A receptor subunit beta 3): Gabrb3<tm1Geh>/Gabrb3<tm1Geh> PMID:17021187
- Gjc3 (gap junction protein, gamma 3): Gjc3<tm1Paul>/Gjc3<tm1Paul> PMID:16481432
- Hpn (hepsin): Hpn<tm1Qwu>/Hpn<tm1Qwu> PMID:17620368
- Igf1 (insulin-like growth factor 1): Igf1<tm1Arge>/Igf1<tm1Arge> PMID:16420467
- Kcnk15 (potassium channel, subfamily K, member 15): Kcnk15<tm1(KOMP)Vlcg>/Kcnk15<tm1(KOMP)Vlcg> PMID:39553828
- Large1 (LARGE xylosyl- and glucuronyltransferase 1): Large1<myd>/Large1<myd> PMID:7602333
- Lrig1 (leucine-rich repeats and immunoglobulin-like domains 1): Lrig1<Gt(GST4169C6)Lex>/Lrig1<Gt(GST4169C6)Lex> PMID:24086156
- Lrig2 (leucine-rich repeats and immunoglobulin-like domains 2): Lrig2<Gt(RST656)Byg>/Lrig2<Gt(RST656)Byg> PMID:24086156
- Lrrc4 (leucine rich repeat containing 4): Lrrc4<tm1Lex>/Lrrc4<tm1Lex> PMID:17973922
- Mbp (myelin basic protein): Mbp<shi-J>/Mbp<shi-J>
- Myo6 (myosin VI): Myo6<ksv>/Myo6<ksv> PMID:28832620
- Nipbl (NIPBL cohesin loading factor): Nipbl<Gt(RRS564)Byg>/Nipbl<+> PMID:19763162
- Ntng2 (netrin G2): Ntng2<tm1Lex>/Ntng2<tm1Lex> PMID:17973922
- Osbpl2 (oxysterol binding protein-like 2): Osbpl2<em1Cya>/Osbpl2<em1Cya> PMID:35041619
- Pjvk (pejvakin): Pjvk<tm1Ugds>/Pjvk<tm1Ugds> PMID:16804542
- Pknox2 (Pbx/knotted 1 homeobox 2): Pknox2<em1Lff>/Pknox2<em1Lff> PMID:37247388
- Ppip5k2 (diphosphoinositol pentakisphosphate kinase 2): Ppip5k2<tm1a(EUCOMM)Wtsi>/Ppip5k2<tm1a(EUCOMM)Wtsi> PMID:29590114
- Scn8a (sodium channel, voltage-gated, type VIII, alpha): Scn8a<Clth>/Scn8a<Clth> PMID:19737145
- Slc1a3 (solute carrier family 1 (glial high affinity glutamate transporter), member 3): Slc1a3<tm1Kta>/Slc1a3<tm1Kta> PMID:11102482
- Slc4a7 (solute carrier family 4, sodium bicarbonate cotransporter, member 7): Slc4a7<tm1Krtz>/Slc4a7<tm1Krtz> PMID:12808454
- Slc7a8 (solute carrier family 7 (cationic amino acid transporter, y+ system), member 8): Slc7a8<tm1Geno>/Slc7a8<tm1Geno> PMID:29355479
- Sod1 (superoxide dismutase 1, soluble): Sod1<tm1Cep>/Sod1<tm1Cep> PMID:10464373; Sod1<tm1Cep>/Sod1<+> PMID:10464373
- Spry2 (sprouty RTK signaling antagonist 2): Spry2<tm1.1Mrt>/Spry2<tm1.1Mrt> PMID:15809037
- Sptbn4 (spectrin beta, non-erythrocytic 4): Sptbn4<qv-lnd2J>/Sptbn4<qv-lnd2J> PMID:11528393; Sptbn4<qv-4J>/Sptbn4<qv-4J> PMID:11528393
- Sptbn5 (spectrin beta, non-erythrocytic 5): Sptbn5<tm1.1Dsna>/Sptbn5<tm1.1Dsna> PMID:35864018
- Tmem43 (transmembrane protein 43): Tmem43<em1Cby>/Tmem43<+> PMID:34050020
- Tmtc4 (transmembrane and tetratricopeptide repeat containing 4): Tmtc4<tm1(KOMP)Vlcg>/Tmtc4<tm1(KOMP)Vlcg> PMID:30188326
- Wbp2 (WW domain binding protein 2): Wbp2<tm2a(EUCOMM)Wtsi>/Wbp2<tm2a(EUCOMM)Wtsi> PMID:26881968
